OVOL2 (ovo like zinc finger 2)
Homo sapiens, ChEA3 tissue library, upper GI

Content: genes co-expressed with the factor in samples of this tissue

Co-expressed genes (300):
RP11-471L13.3, CXorf58, AC073264.10, RP11-295P9.2, RP11-667M19.1, DCP1B, YES1P1, RP11-374M1.9, CTAGE8, HSPD1P11, RBP4, SLC9B1, C12orf56, AC005094.2, HMGN1P38, CHRNA6, RPSAP6, RPL21P104, TCAP, RP4-583P15.14, RPL5P5, HAS3, UGT3A1, RPS4XP15, PRR13P2,
GTF3C2, RPL21P5, BTN2A2, BRCA1, ANO9, SCN5A, RPL37AP8, NFRKB, PBX4, RP11-445P17.5, TMEM223, RP11-1319K7.1, RP11-195E2.2, ZDHHC11, TOP3BP1, ANKRD20A1, RP11-252I14.1, SUN3, KATNAL2, RIBC1, RP11-159J3.1, LIME1, H2AC8, GPR141, ARHGEF19,
LTO1, NADK2, FAM124B, EDARADD, RPLP1P13, DMRTA2, TBXAS1, WBP2NL, DRG2, SCNN1G, ARMC2, RP11-745A24.2, R3HDML, DIPK1C, ZNF587P1, ACAP2, CC2D2B, H2BC7, DMGDH, PIGX, FGD3, CSNK1G2, TMIGD2, CYSLTR2, EDN2,
ZNF491, LYARP1, LDLRAP1, RPS10P2, ALG11, AC002366.3, AGO4, NPAS2, ZNF333, TAB2, RBM45, KCNK12, SEPTIN14, SPDYE1, SKAP2, FXYD6-FXYD2, FAAH, IMPA1, RNPS1, NUP133, HNRNPA3P9, ZSCAN10, OTOGL, PILRA, ZNF335,
PLA2G6, PTPRZ1, PABPC1P11, NHS, ACVR1B, SLC16A6, PRR13, RP11-261C10.7, EXOSC7, SLC66A3, USP9YP3, RP11-182J1.14, ZNF17, CNTNAP3B, CDH18, REDIC1, RPL12P2, GJA1, PM20D2, NUP54, HSBP1L1, HOMER2, NTRK2, SERINC5, ANKRD13A,
TUBG1, NQO2, RPL24P8, XXBAC-BCX105G6.12, GCFC2, HIF1AN, RP11-359H3.1, E2F3P2, CTD-2410N18.5, SLC4A3, HPS4, H2BC21, SLC16A13, TAF9B, UVRAG, KCNJ13, ELOVL6, GSTM1, SUGP1, APOBEC3C, AOPEP, KDM6A, SIMC1, SATB2, LRP5L,
TBCE, C2CD4A, FBXO6, PMS2, FMC1, ARHGAP8, GARNL3, SMIM1, TRIM66, CTD-2501B8.1, RP13-177J6.3, ITGA2, RP11-253E3.1, ANP32CP, CAPG, BRD10, EPB41L2, RP11-118F2.2, HBS1L, RPS20P1, KRT8P37, EHD3, RP3-348I23.3, DDX3P1, STARD5,
LSM3P4, THRSP, RP11-82O19.2, AC004813.1, RP11-216M21.1, CCNL2, TRMT1, GAGE1, RPSA2, UPF3AP3, MKS1, SEC22A, KRT19, RNF185, PCGF3, ARHGAP45, CCDC90B, CTD-2651B20.5, ZNF584, RP11-730A19.5, GIT1, CEACAM22P, C2orf76, OGDH, SMG1P2,
MRPL38, GHR, ADAM3B, MCIDAS, GABRA1, PRP4K, ENO4, RP11-353N4.5, PROP1, RP11-613M5.2, TCEANC, TOP3B, KRT8P45, PLXNA3, D2HGDH, TEAD3, ABO, SIM2, CIMIP6, SMYD2, ETS2, LDHAL6A, ZRANB2, DNAH17, RHBDF2,
GJD4, BMP2K, GABRR1, AP1AR, RECQL5, SPG11, ALG3, SF3B5, NOP16, NUDT17, BMP2, IFT140, M1AP, RPP21, TSNAX, FAM184B, SNX11, RP11-99A14.1, C6orf141, SLC39A13, RPL6P30, GRIP1, HP, NUDT16L1, AC010091.1,
NUDT4, WWC1, PRKD2, EIF2B5, SINHCAF, S100A11, RPL39P38, RPS7P1, RICTOR, H2AC25, CTAGE4, MIOX, HIVEP1, PPIAP14, SH2D6, CEP57L1, RASA4CP, RP11-173A6.2, RNF38, UNC50, TTLL10, GPR132, RP11-360D2.2, GYG2, H2BC12L,
EEFSEC, RPS7P3, TJAP1, RP11-226E21.4, HK1, SRPK1, MGST3, ADAMTSL5, APBB3, EBP, STK38, CD22, PPAT, CEP131, ZNF83, DPP8, CGN, TSPAN15, TENM3, VWA5B2, LNX2, NAA40, NDUFA9P1, TMEM263, TPTE2P6
